Organism: Homo sapiens
Source: Human Phenotype Ontology gene annotations
Further genes annotated only to more specific terms: 1376

Genes with this phenotype in their diseases (58):
- ACD (ACD shelterin complex subunit and telomerase recruitment factor): Familial melanoma (ORPHA:618, frequent)
- ACSL4 (acyl-CoA synthetase long chain family member 4): Alport syndrome-intellectual disability-midface hypoplasia-elliptocytosis syndrome (ORPHA:86818, very frequent)
- ALOX12B (arachidonate 12-lipoxygenase, 12R type): autosomal recessive congenital ichthyosis 2 (OMIM:242100)
- ALOXE3 (arachidonate epidermal lipoxygenase 3): autosomal recessive congenital ichthyosis 2 (OMIM:242100)
- AMMECR1 (AMMECR nuclear protein 1): Alport syndrome-intellectual disability-midface hypoplasia-elliptocytosis syndrome (ORPHA:86818, very frequent)
- ANTXR2 (ANTXR cell adhesion molecule 2): Juvenile hyaline fibromatosis (ORPHA:2028, very frequent)
- ATM (ATM serine/threonine kinase): ataxia telangiectasia (OMIM:208900)
- ATP2A2 (ATPase sarcoplasmic/endoplasmic reticulum Ca2+ transporting 2): Darier disease (ORPHA:218, frequent)
- BAP1 (BRCA1 associated deubiquitinase 1): Familial melanoma (ORPHA:618, frequent)
- CDK4 (cyclin dependent kinase 4): Familial melanoma (ORPHA:618, frequent)
- CDKN2A (cyclin dependent kinase inhibitor 2A): Familial melanoma (ORPHA:618, frequent)
- CDKN2B (cyclin dependent kinase inhibitor 2B): Familial melanoma (ORPHA:618, frequent)
- COL18A1 (collagen type XVIII alpha 1 chain): Knobloch syndrome (ORPHA:1571, occasional)
- CSTB (cystatin B): Autosomal recessive hypohidrotic ectodermal dysplasia (ORPHA:248, very frequent)
- DLX3 (distal-less homeobox 3): tricho-dento-osseous syndrome (OMIM:190320)
- DSG1 (desmoglein 1): Striate palmoplantar keratoderma (ORPHA:50942, frequent)
- DSP (desmoplakin): Striate palmoplantar keratoderma (ORPHA:50942, frequent)
- DYNC2LI1 (dynein cytoplasmic 2 light intermediate chain 1): Ellis-Van Creveld syndrome (ORPHA:289, very frequent)
- EDAR (ectodysplasin A receptor): Autosomal recessive hypohidrotic ectodermal dysplasia (ORPHA:248, very frequent)
- EDARADD (EDAR associated via death domain): Autosomal recessive hypohidrotic ectodermal dysplasia (ORPHA:248, very frequent)
- ERCC6 (ERCC excision repair 6, chromatin remodeling factor): Cockayne syndrome type 2 (OMIM:133540)
- EVC (EvC ciliary complex subunit 1): Ellis-Van Creveld syndrome (ORPHA:289, very frequent)
- EVC2 (EvC ciliary complex subunit 2): Ellis-Van Creveld syndrome (ORPHA:289, very frequent)
- GJA1 (gap junction protein alpha 1): Erythrokeratodermia variabilis (ORPHA:317, frequent)
- GJB3 (gap junction protein beta 3): Erythrokeratodermia variabilis (ORPHA:317, frequent)
- GJB4 (gap junction protein beta 4): Erythrokeratodermia variabilis (ORPHA:317, frequent)
- GLI1 (GLI family zinc finger 1): Ellis-Van Creveld syndrome (ORPHA:289, very frequent)
- HRAS (HRas proto-oncogene, GTPase): Costello syndrome (ORPHA:3071, occasional)
- KCNE5 (potassium voltage-gated channel subfamily E regulatory subunit 5): Alport syndrome-intellectual disability-midface hypoplasia-elliptocytosis syndrome (ORPHA:86818, very frequent)
- KDSR (3-ketodihydrosphingosine reductase): Erythrokeratodermia variabilis (ORPHA:317, frequent)
- KIF11 (kinesin family member 11): Microcephaly-chorioretinopathy-lymphedema syndrome (ORPHA:2526, frequent)
- KRT1 (keratin 1): Striate palmoplantar keratoderma (ORPHA:50942, frequent)
- LHCGR (luteinizing hormone/choriogonadotropin receptor): Familial peripheral male-limited precocious puberty (ORPHA:3000, frequent)
- LMNA (lamin A/C): Atypical Werner syndrome (ORPHA:79474, very frequent)
- MBTPS2 (membrane bound transcription factor peptidase, site 2): Ichthyosis follicularis-alopecia-photophobia syndrome (ORPHA:2273, very frequent)
- MC1R (melanocortin 1 receptor): Familial melanoma (ORPHA:618, frequent)
- MGMT (O-6-methylguanine-DNA methyltransferase): Familial melanoma (ORPHA:618, frequent)
- MITF (melanocyte inducing transcription factor): Familial melanoma (ORPHA:618, frequent)
- NBN (nibrin): Nijmegen breakage syndrome (ORPHA:647, very frequent)
- NEK9 (NIMA related kinase 9): Nevus comedonicus syndrome (ORPHA:64754, occasional)
- NOTCH3 (notch receptor 3): Infantile myofibromatosis (ORPHA:2591, frequent)
- OAT (ornithine aminotransferase): Gyrate atrophy of choroid and retina (ORPHA:414, occasional)
- PADI3 (peptidyl arginine deiminase 3): Uncombable hair syndrome (ORPHA:1410, very frequent)
- PAK2 (p21 (RAC1) activated kinase 2): Knobloch syndrome (ORPHA:1571, occasional)
- PAX3 (paired box 3): Waardenburg syndrome type 1 (ORPHA:894, frequent)
- PDGFRB (platelet derived growth factor receptor beta): Infantile myofibromatosis (ORPHA:2591, frequent)
- POT1 (protection of telomeres 1): Familial melanoma (ORPHA:618, frequent)
- PRKACA (protein kinase cAMP-activated catalytic subunit alpha): Ellis-Van Creveld syndrome (ORPHA:289, very frequent)
- PRKACB (protein kinase cAMP-activated catalytic subunit beta): Ellis-Van Creveld syndrome (ORPHA:289, very frequent)
- SLC25A24 (solute carrier family 25 member 24): Progeroid syndrome, Petty type (ORPHA:2963, very frequent)
- SRD5A2 (steroid 5 alpha-reductase 2): 46,XY disorder of sex development due to 5-alpha-reductase 2 deficiency (OMIM:264600)
- SRD5A3 (steroid 5 alpha-reductase 3): SRD5A3-CDG (ORPHA:324737)
- STAT3 (signal transducer and activator of transcription 3): Autosomal dominant hyper-IgE syndrome due to STAT3 deficiency (ORPHA:2314, frequent)
- TERF2IP (TERF2 interacting protein): Familial melanoma (ORPHA:618, frequent)
- TERT (telomerase reverse transcriptase): Familial melanoma (ORPHA:618, frequent)
- TGM3 (transglutaminase 3): Uncombable hair syndrome (ORPHA:1410, very frequent)
- WNT10A (Wnt family member 10A): Autosomal recessive hypohidrotic ectodermal dysplasia (ORPHA:248, very frequent)
- ZMPSTE24 (zinc metallopeptidase STE24): Mandibuloacral dysplasia with type B lipodystrophy (ORPHA:90154, frequent)

Genes in whose patients this phenotype was looked for and not seen (17):
- GORAB (golgin, RAB6 interacting): geroderma osteodysplasticum (OMIM:231070, 0/8)
- GTF2H4 (general transcription factor IIH subunit 4): (OMIM:621435, 0/1)
- LORICRIN : loricrin keratoderma (OMIM:604117, 0/11)
- DSP : keratosis palmoplantaris striata 2 (OMIM:612908, 0/26)
- SPINK5 : Netherton syndrome (OMIM:256500, 0/1)
- ENPP1 (ectonucleotide pyrophosphatase/phosphodiesterase 1): hypopigmentation-punctate palmoplantar keratoderma syndrome (OMIM:615522, 0/1)
- RMRP : Metaphyseal Dysplasia without Hypotrichosis (OMIM:250460, 0/2)
- KRT83 : erythrokeratodermia variabilis et progressiva 5 (OMIM:617756, 0/4)
- KRT1 : keratosis palmoplantaris striata 3 (OMIM:607654, 0/14)
- PLCD1 : nonsyndromic congenital nail disorder 3 (OMIM:151600, 0/25)
- PDGFRB : ocular pterygium-digital keloid dysplasia syndrome (OMIM:621091, 0/3)
- TRPM4 (transient receptor potential cation channel subfamily M member 4): erythrokeratodermia variabilis et progressiva 6 (OMIM:618531, 0/18)
- KRT10 : ichthyosis, annular epidermolytic 1 (OMIM:607602, 0/2)
- ITPR2 (inositol 1,4,5-trisphosphate receptor type 2): isolated anhidrosis with normal sweat glands (OMIM:106190, 0/5)
- ALDH3A2 : Sjogren-Larsson syndrome (OMIM:270200, 0/36)
- PAX9 (paired box 9): tooth agenesis, selective, 3 (OMIM:604625, 0/5)
- AAGAB (alpha and gamma adaptin binding protein): palmoplantar keratoderma, punctate type 1A (OMIM:148600, 0/3)

Phenotype: Abnormal hair morphology
An abnormality of the hair.
Identifier: HP:0001595
Synonyms: Abnormality of the hair; Hair abnormality
Parent terms: is a Abnormal skin adnexa morphology
Child terms with annotated genes: Abnormal eyelash morphology (332); Abnormal eyebrow morphology (737); Trichodysplasia (2); Abnormal hairshaft morphology (40); Abnormality of hair pigmentation (121); Abnormality of secondary sexual hair (92); Abnormality of hair texture (212); Abnormal hair pattern (397); Abnormal hair quantity (947); Abnormality of hair growth (31); Abnormality of the scalp hair (479)
